# ZBTB11 (zinc finger and BTB domain containing 11)

Organism: Homo sapiens
Source: ChEA3 tissue library, adipose
Content: genes co-expressed with the factor in samples of this tissue

Co-expressed genes (300):
LTN1, KLHL28, PTAR1, CCNT1, WASHC4, RBAK, EXOC8, ACAP2, ITCH, SMARCAD1, HCFC2, TAF2, ZMYM1, MIB1, SOCS4, ZBTB41, ZZZ3, XPO4, MYNN, SKIC3, TRIM23, EDEM3, BTAF1, INTS2, LMBRD2,
USP38, TRAPPC11, APPBP2, FNDC3A, ZNF841, ARHGAP12, CUL5, ZNF354C, LEMD3, RAB3GAP2, PDS5A, MIER3, DCAF17, CAND1, SNX14, FBXO28, PRPF40A, ZNF24, DCP2, ANKIB1, FBXO38, DIS3, TOGARAM1, CDC27, TPP2,
PRKD3, RLIM, CMTR2, ZNF12, DNAJC24, CPD, FKTN, APPL1, ZDBF2, SMAD5, USP47, G2E3, ATG2B, ATE1, CHM, ARL5A, VPS50, UBE4A, SLC26A2, ZNF776, ZNF451, ZFR, TBK1, DNAJB14, HAUS6,
KRR1, TBC1D23, ZNF148, ZBTB24, ZNF770, ZBTB1, PIKFYVE, NAA30, ZBTB6, SPAST, RELCH, ANKRD13C, RB1CC1, USP45, PHF20L1, ZBTB33, SLC35A5, G3BP1, EXOC5, RASA2, MAP3K2, KIDINS220, IPMK, NOC3L, UBR1,
SLC30A9, ZNF227, AKAP10, MTREX, RANBP6, CDC40, SOCS6, KIAA1586, PPP4R2, ATP11C, ATF2, FEM1C, PMS1, ELP1, CHIC1, STAM2, BLTP3B, ARFGEF2, ZNF17, TRIP12, UBE3A, ASB7, TMEM161B, SLF1, NUP133,
TBL1XR1, RNMT, ZNF197, PPP6R3, ZNF644, TTC21B, TFAM, DENND1B, INTS8, ATM, PWWP2A, FBXO34, EFR3A, FNIP1, USO1, ELP2, CEP44, GTPBP10, BCLAF1, N4BP2, RC3H2, ZNF614, TGS1, AP1G1, DMXL1,
MAP3K7, GALNT4, SRPK2, NAA50, NAA16, CEBPZ, ZNF654, ARL5B, SPAG9, ZNF260, YES1, NUP58, XIAP, MINDY2, TMEM181, UBA6, TASOR, FASTKD2, ATP6V1C1, TASOR2, ATP11B, ABCD3, AASDH, SLC39A10, BBS7,
UTP23, NPAT, VPS13A, PLEKHA8, ARB2A, ZNF615, ZNF146, ZFYVE16, CYLD, ZNF616, MTDH, FANCM, NUFIP2, DNAJC13, STRN3, LIN54, MKLN1, CHUK, HEATR1, SETX, PIK3C2A, TRMT1L, NSUN3, REEP3, BRWD1,
RAPGEF6, FHIP2A, SRFBP1, TRMT5, PTBP3, ZNF45, RIF1, CAMSAP2, ZNF597, AP1AR, ZNF800, SMC5, MATR3, SPG11, MFAP3, AVL9, RSBN1, TMTC3, VEZT, PDIK1L, OTUD6B, RPS6KC1, TUT7, UTP15, ANGEL2,
TMED8, RAB33B, HELQ, HECTD1, SLC30A1, RNF138, DNAJC3, DZIP3, ZBTB21, LRRC58, EIF4B, SIKE1, LARP1B, ETAA1, SLK, STYX, FAM114A2, CPNE3, MED21, RAB8B, KLHL9, MPHOSPH9, SLC30A6, FBXW7, TMEM106B,
ZNF780B, SENP6, AGTPBP1, SNRNP48, TRPM7, SBNO1, NUP160, UBR5, AQR, AP4E1, POLR2B, PRDM10, YTHDC2, MAPK8, DIP2B, SEC23IP, PDCD6IP, TTC33, IBTK, C2orf69, POLK, CLOCK, PTPDC1, NAA25, TRMT11,
FOXN2, ZNF484, CLCN3, RECQL, ZBTB38, WDR47, ZC3H12C, MSANTD4, CARNMT1, ADAM17, ZBTB34, CDK17, POGK, ATL3, DDX6, OTULIN, PIBF1, PPP4R1, JMY, ALS2, CEP120, TOPBP1, ZBTB44, RNASEL, LRRC40
